# congenital nongoitrous hypothyroidism 1

Organism: Drosophila melanogaster
Source: Alliance of Genome Resources disease annotations
Evidence codes: IEA electronic annotation

A congenital hypothyroidism that has material basis in mutation in the TSHR gene on chromosome 14q31.

Associated genes (1):
- Lgr1 (Leucine-rich repeat-containing G protein-coupled receptor 1): implicated via orthology, IEA based on TSHR (Hsa)

Identifier: DOID:0070126
Synonyms: CHNG1; HYPOTHYROIDISM DUE TO TSH RECEPTOR MUTATIONS; Hypothyroidism, Nonautoimmune
Parent terms: is a autosomal recessive disease; is a Congenital Nongoitrous Hypothyroidism
